# regulatory region DNA binding (GO:0000975)

Organism: Caenorhabditis elegans
Source: WormEnrichr library GO Molecular Function GeneRIF Predicted zscore
Set type: genes predicted for the term from their co-expression with genes already linked to it

Genes (200):
Y59C2A.3, M163.1, F52G3.1, pqn-20, unc-84, gei-8, ddr-2, sup-26, egl-30, W06H8.6, aat-3, chd-7, epn-1, cls-3, nurf-1, vab-15, pkn-1, set-26, Y43F8C.3, C16H3.3, gsp-2, hrpr-1, sma-9, K10C3.4, lsy-12,
pes-4, mel-11, F20C5.6, grdn-1, epc-1, ajm-1, Y17G9B.8, pxd-1, unc-120, elks-1, crb-1, sup-37, kal-1, toca-1, fbxc-51, cst-1, W03G11.4, afd-1, mig-10, dpy-27, myrf-2, sam-10, cbp-1, zoo-1, B0250.12,
cdc-25.2, fust-1, miz-1, ptp-3, pha-4, alr-1, C29H12.6, cey-1, daf-3, ten-1, F26F12.3, unc-34, Y50D7A.8, vab-3, ztf-6, hbl-1, smp-1, F57A8.1, M03D4.4, magi-1, K01A2.3, mig-38, dpy-21, shn-1, wnk-1,
lrch-1, unc-33, sqst-1, jmjd-3.1, T09B4.5, nlr-1, dlg-1, rho-1, pygo-1, lin-17, sup-12, C06B8.7, Y54G2A.26, F57G12.1, gpb-1, skr-21, scd-1, fmil-1, gei-4, F53B3.5, swsn-1, nra-3, cdc-14, syg-2, lin-59,
nhr-25, pros-1, ceh-6, ntl-2.1, lron-11, F47G4.4, plx-1, ncx-3, rga-9, K09F5.6, mig-13, let-526, unc-5, gogo-1, pat-9, set-19, csk-1, Y39G10AR.11, spk-1, pqn-41, dip-2, atg-9, zag-1, ldb-1, ain-2,
R04E5.8, daf-1, ncam-1, zfp-1, unc-51, T24B8.3, F07C6.4, bris-1, spc-1, pac-1, ttx-1, plx-2, sax-3, tres-1, dgn-1, Y53G8AM.8, ZK287.1, egl-27, T28B11.1, eya-1, Y97E10AR.1, pqn-53, his-24, src-1, ceh-20,
nsy-1, mab-20, frm-7, R02F2.1, let-60, chd-3, inx-3, inso-1, toe-4, cnt-2, F33G12.6, bed-2, madd-2, igcm-3, mec-8, pqn-15, unc-70, nhl-2, F54C8.6, M01B2.10, tam-1, nhl-3, T26C12.3, flcn-1, pis-1,
C17H11.6, hmp-1, unc-73, hlh-30, tsct-2, sto-1, vab-1, jac-1, C14A11.2, set-16, lgl-1, efn-4, fbxc-40, nosr-1, dsh-1, coh-1, dot-1.1, skr-19, sdn-1, atf-7, arrd-4, ced-11, syd-2, T28B8.1, daf-19
